Organism: Homo sapiens
Source: Harmonizome dataset GO Biological Process Annotations 2023
Set type: biological process
Association: gene-biological process associations from curated gene annotations
Measurement: association by literature curation

Genes (13):
COQ9, PDSS1, PDSS2, COQ8B, COQ3, COQ8A, COQ2, UBIAD1, COQ6, COQ5, COQ4, COQ7, FDXR

Gene list: quinone biosynthetic process
The chemical reactions and pathways resulting in the formation of quinone. (Gene Ontology, GO_1901663)
Link: http://amigo.geneontology.org/amigo/term/GO_1901663
